# early embryonic cell

Organism: Danio rerio
Source: Alliance of Genome Resources curated wild-type expression
Aspect: zebrafish anatomy

An embryonic cell that is formed before the germ layers have been formed.

Genes expressed here (4):
- osr1 (odd-skipped related transcription factor 1): (Gastrula:75%-epiboly, RNA in situ) PMID:18787069
- prkar1aa (protein kinase, cAMP-dependent, regulatory, type I, alpha (tissue specific extinguisher 1) a): (Blastula:Sphere, immunohistochemistry) PMID:20018846
- prrc1 (proline-rich coiled-coil 1): (Blastula:Sphere, immunohistochemistry) PMID:20018846
- tars2 (threonyl-tRNA synthetase 2, mitochondrial): (Cleavage:4-cell, RNA in situ) PMID:37454282

Further genes annotated to more specific terms (13):
amotl2a, bmp2b, bmp4, bmp7a, chrd, ctsba, eve1, gata2a, larp7, mepcea, pou5f3, znf365, zranb2

Identifier: ZFA:0009002
Synonyms: early embryonic cells
Parent terms: is a embryonic cell
Child terms with annotated genes: blastoderm cell (7); gastrula cell (6)
